Gene list: morbid obesity
Species: Homo sapiens
Database: Harmonizome dataset DISEASES Text-mining Gene-Disease Association Evidence Scores
Set type: disease
Association: gene-disease associations from automated text-mining of biomedical literature
Measurement: association by text-mining

Genes (248):
MC4R, LEP, INS, GHRL, LEPR, SIM1, FTO, PYY, MC3R, SH2B1, TBC1D1, PCSK1, CRP, RETN, AGRP, ADRB3, NEGR1, TBC1D14, INSIG2, PTH, AQP7, MRAP2, PPY, PPARG, OSBPL11,
POMC, UCP1, UCP2, GIP, ALB, APMAP, CCK, SEC16B, KCTD15, GGT6, SHBG, GCG, NAMPT, FABP2, HCRT, MCHR2, GNPDA2, LIPE, TULP2, JCAD, UCP3, HSD11B1, LIPF, MTCH2, IGF1,
NPY, TNFRSF12A, LPL, TNF, ADIPOR2, IGLV3-21, ACSM3, CD79B, IL6, GOT2, SREBF1, NTS, FTL, FTH1, CTNNBL1, KISS1, GAST, PRLHR, FAAH, ALPG, ALPP, ALPL, TTR, COG2, BBS4,
ENPP1, ITLN1, INSR, LYPLAL1, PACS1, GNAS, ARL6, ARNT2, DSE, IL18, MTPAP, BBS1, GGT1, IRS1, CCL2, PNPLA3, GHRH, GLP1R, NPS, SEC24B, BDNF, NAPEPLD, RARRES2, MLN, PDHA2,
PROKR1, CDCA8, FNDC5, RBP4, PLIN1, PNMA1, CRTC1, ETV5, SERPINE1, RPGRIP1L, STEAP4, NTRK2, APOB, BSX, GGTLC1, NTF4, DOCK5, SIRT1, GGT2P, PLG, GOT1, FAM120A, SP6, STXBP3, MC2R,
SLC16A1, GGT5, IRS2, NPY2R, NMUR2, GANAB, SPON2, PLIN5, GLYAT, AHSG, PCTP, ARL13B, FABP4, CNR1, GGT7, TMEM18, GPS2, GLUD1, OR10T2, ATP12A, ATP4A, CHD8, DGKZ, ADIPOR1, ALMS1,
GCK, GPS1, SLC27A4, PLOD1, ZNF148, ADIPOQ, EXOSC4, PRLH, GLS2, ERH, MAF, NHS, IRS4, PTER, PRAMEF12, OSBP, RAB11A, MC5R, NPC1, KIF1B, CD36, RTN1, AKTIP, HOXB5, FOXJ2,
NR3C1, LSM1, ENSA, ITGAD, SLC2A5, PNPLA2, YWHAG, STAT3, HADH, PRKCH, SLC2A4, IL33, MT1E, SDC3, NRG1, CCKAR, SERPINC1, ANGPTL4, NRXN3, ADRA2B, SULT2A1, GAD2, SLC25A1, TRAPPC9, PDP1,
BBS12, NR1H2, ACACB, BBS10, PRRC2A, LRRC38, NEIL1, STEAP1, MIR130B, PIK3R2, SLC2A2, NRIP1, APOA1, GANC, HADHA, FAIM2, BRD2, APOA2, UBA1, CYP4B1, RFX5, NNAT, TF, CILK1, LCT,
MCHR1, SLC43A2, F2, AQP9, DPP4, MT1A, TMEM245, TFAP2B, OLFM4, DMRTA1, CBLIF, ADRB2, ADCY3, SLC27A1, OR10K2, PNLIP, SOCS3, SST, GSR, SDF4, SNAP25, PEX10, CD40LG
